Organism: Homo sapiens
Source: Harmonizome dataset DisGeNET Gene-Disease Associations
Set type: disease
Association: gene-disease associations curated from genetic association studies
Measurement: genetic association by data aggregation from genome-wide association and other genetic association studies

Genes (244):
ABCC11, ABCC8, ACE, ACR, ACTB, ACTN3, ADAM17, AGER, AGO2, ALB, ALOX5, ANG, ANGPTL2, ANKRD55, AOC2, AOC3, ATP5F1E, ATP5IF1, BANK1, BCL2, BEST1, BLK, BTG3, C2, C4A,
C9, CABIN1, CACYBP, CAMP, CASP1, CASP6, CAST, CCL17, CCL18, CCL19, CCL2, CCL21, CCN1, CCN2, CCR2, CCR7, CD163, CD207, CD274, CD28, CD34, CD40, CD40LG, CD44, CD68,
CD83, CHI3L1, CHIT1, CKLF, CLEC4C, COL4A5, CPN1, CRISP2, CRP, CTLA4, CTSG, CTSL, CXCL10, CXCL11, CXCL8, CXCR3, CXCR4, DAG1, DCPS, DCTN4, DHX9, DMD, DNASE1L3, DYSF, EIF2B5,
ELANE, ERBB3, FABP3, FAM167A, FBN1, FCGR3A, FOXP3, FSCN1, FSD1, FSD1L, GARS1, GLIS3, GTF2H1, GZMB, HERC5, HGF, HLA-A, HLA-B, HLA-C, HLA-DMA, HLA-DMB, HLA-DPA1, HLA-DPB1, HLA-DQA1, HLA-DRB1,
HMGB1, HPRT1, HSPA14, HSPD1, ICAM1, IFI6, IFIH1, IFIT3, IFNA1, IFNA13, IFNB1, IFNG, IL10, IL15, IL17A, IL18, IL1A, IL1B, IL1RAPL2, IL2, IL21, IL21R, IL22, IL2RA, IL31,
IL31RA, IL4, IL6, IL6ST, IRF5, IRF7, ISG15, ISG20, KANK2, KARS1, KDELR1, KHDRBS1, KRT20, LGALS3, LGALS9, LILRB1, MB, MBD2, MBL2, MCHR2, MECP2, MEFV, MMP1, MMP2, MMP7,
MMP8, MMP9, MORC3, MPC1, MPO, MRC1, MS4A1, MUC1, MX1, MYH2, NCAM1, NECAP2, NFAT5, NLRP3, NOS2, NT5C1A, NUP62, PDCD1, PF4, PIP, PKM, PLAAT4, PLCG2, PLCL1, PMS1,
POMC, POTEF, PRKCA, PRKCB, PRRT2, PRSS55, PTGS1, PTGS2, PTPN22, PUF60, RBM14, RBM14-RBM4, RBM45, RIGI, RIT2, RMI2, RNPC3, ROBO3, RTRAF, S100A11, S100A8, S100B, SFPQ, SLC2A10, SLURP1,
SMOC1, SMUG1, SOAT1, SOCS3, SOD1, SPP1, SPZ1, SQSTM1, SRGN, STAT1, STAT4, STING1, SYNM, TERT, TGFB1, TGM2, THBS1, TIMP1, TLR3, TLR4, TLR7, TLR9, TNF, TNFRSF1B, TNFSF12,
TNFSF12-TNFSF13, TNFSF13B, TP53, TP53INP1, TPO, TRAF6, TRIM21, TRIM24, TRIM28, TRIM33, TSACC, TTN, TYK2, UCN2, USP18, VCAM1, VDR, VEGFA, WT1

Gene set: Dermatomyositis
A myositis and is_a dermatitis that results_in inflammation located_in muscle and located_in skin. The disease may result from either a viral infection or an autoimmune reaction.. A subacute or chronic inflammatory disease of muscle and skin, marked by proximal muscle weakness and a characteristic skin rash. The illness occurs with approximately equal frequency in children and adults. The skin lesions usually take the form of a purplish rash (or less often an exfoliative dermatitis) involving the nose, cheeks, forehead, upper trunk, and arms. The disease is associated with a complement mediated intramuscular microangiopathy, leading to loss of capillaries, muscle ischemia, muscle-fiber necrosis, and perifascicular atrophy. The childhood form of this disease tends to evolve into a systemic vasculitis. Dermatomyositis may occur in association with malignant neoplasms. (From Adams et al., Principles of Neurology, 6th ed, pp1405-6) (Experimental Factor Ontology, EFO_0000398)
Link: https://www.disgenet.org/browser/0/1/0/C0263666
